HP_ABNORMAL_FUNDUS_PIGMENTATION
Homo sapiens, MSigDB 2026.2.Hs, Human Phenotype Ontology

Abnormal fundus pigmentation. Any anomaly of the pigmentation of the fundus, the posterior part of the eye including the retina and optic nerve. Fundus pigmentation should be evaluated in the context of skin and hair color. []

Exact source: HP:0031605

Members (51):
AIPL1, ALDH3A2, APC, ARL6, BLOC1S6, CACNA1F, CAPN5, CFAP418, CFH, CFI, CHM, CLRN1, CNGA1, COL4A1, CRX, EDNRB, EFEMP1, EPG5, FOXC1, FSD1L, GGCX, GPR143, GUCA1A, GUCY2D, IFNG,
KIF7, LAMB2, LRAT, MC1R, MITF, MTTP, MUTYH, OCA2, PAX3, PAX6, PDE6G, POU3F4, PRPH2, RBP3, RDH5, RHO, RLBP1, ROM1, RPGRIP1, SLC25A15, SLC45A2, SOX10, TRIM44, TSC1, TSC2,
TYR
